# Dendritic filopodium

Organism: Homo sapiens
Source: Enrichr library Jensen COMPARTMENTS
Set type: proteins located in a subcellular compartment
Resource: http://compartments.jensenlab.org/

Genes (79):
ADAP1, AGRN, AP5B1, APBA1, ARHGEF1, ARPC1A, BDNF, CAMK1, CD247, CD44, CD47, CDC42, CTTNBP2, DBN1, DLG1, DLG2, DLG3, DLG4, DNM3, DPP6, EFNB1, EFNB2, EFNB3, EIF4G3, EMX1,
EPHA1, EPHB2, EZR, FARP1, FGD1, FGF22, FSCN3, GRIA1, GRIN2B, GRIN3B, ICAM5, IGF2BP1, KALRN, KCNC1, KCND2, KIF17, KIRREL2, LIN7A, MAP2K4, MARCHF7, MSN, MUSK, MYO10, NCKIPSD, NECTIN1,
NEXN, NF1, NGLY1, NLGN1, NTRK2, PAFAH1B1, PALM, PRSS12, PSD, PUM2, RAC1, RDX, RHOA, RIN1, SARM1, SCN1A, SDC2, SDCBP, SIRPA, SPAST, SRGAP3, STK24, STX3, SYN1, TAOK1,
TAOK2, TYK2, VAV2, VSTM5
